Organism: Homo sapiens
Source: miEAA, NPInter mature

microRNAs (61):
hsa-miR-185-3p hsa-miR-487a-3p hsa-miR-555 hsa-miR-658 hsa-miR-1285-3p hsa-miR-3184-5p hsa-miR-1972 hsa-miR-4259 hsa-miR-29a-5p hsa-miR-3153 hsa-miR-196a-3p hsa-miR-1226-3p hsa-miR-154-3p hsa-miR-92b-3p hsa-miR-1255b-5p hsa-miR-3175 hsa-miR-24-1-5p hsa-miR-513a-3p hsa-miR-30b-3p hsa-miR-4306 hsa-miR-4644 hsa-miR-577 hsa-miR-367-3p hsa-miR-363-5p hsa-miR-103a-2-5p
hsa-miR-499a-3p hsa-miR-24-2-5p hsa-miR-765 hsa-miR-149-3p hsa-miR-30c-1-3p hsa-miR-1229-3p hsa-miR-888-3p hsa-miR-4283 hsa-miR-545-3p hsa-miR-205-5p hsa-miR-92a-1-5p hsa-miR-3151-5p hsa-miR-3132 hsa-miR-3121-3p hsa-miR-423-3p hsa-miR-668-3p hsa-miR-1324 hsa-miR-1915-3p hsa-miR-571 hsa-miR-107 hsa-miR-922 hsa-miR-1255a hsa-miR-614 hsa-miR-30e-3p hsa-miR-3145-3p
hsa-miR-940 hsa-miR-612 hsa-miR-1207-3p hsa-miR-25-3p hsa-miR-29b-2-5p hsa-miR-1231 hsa-miR-1281 hsa-miR-489-3p hsa-miR-508-3p hsa-miR-330-3p hsa-miR-4269

microRNA set: SYP
